abnormal ear shape
Mus musculus, Mouse Genome Informatics, Mammalian Phenotype annotations of single-gene genotypes

any anomaly in the characteristic surface outline or contour of the external ear

Identifier: MP:0000022
Parent terms: is a abnormal outer ear morphology
Child terms with annotated genes: cup-shaped ears (1)

Genes whose perturbation gives this phenotype (9):
- Bmp5 (bone morphogenetic protein 5): Bmp5<se>/Bmp5<se>; Bmp5<cfe-se7J>/Bmp5<cfe-se7J>; Bmp5<cfe-se8J>/Bmp5<cfe-se8J>; 2 more
- Ednra (endothelin receptor type A): Ednra<m1Mhda>/Ednra<m1Mhda> PMID:27671791
- Fgfr1 (fibroblast growth factor receptor 1): Fgfr1<Hspy>/Fgfr1<+> PMID:15630379; Fgfr1<Eask>/Fgfr1<+>
- Frem2 (Fras1 related extracellular matrix protein 2): Frem2<ne>/Frem2<ne>
- Hc (hemolytic complement): He/He<+>
- Htt (huntingtin): Htt<tm7Mem>/Htt<tm7Mem> PMID:9398841; Htt<tm1Mem>/Htt<tm7Mem> PMID:9398841
- malf: malf/malf
- Tbx1 (T-box 1): Tbx1<tm1Pa>/Tbx1<tm1Pa> PMID:11242110
- tmgc27: tmgc27/tmgc27

Further genes annotated to more specific terms (1):
Tcof1
